r8 portion of ambiguous motor nucleus
Mus musculus, Enrichr library Allen Brain Atlas

Set type: genes expressed above or below the brain average in a brain structure
Resource: http://www.brain-map.org/

Up-regulated or higher (301):
Aanat, Abca7, Acr, Acrbp, Adam19, Adam7, Adam9, Adamts2, Adamts3, Agfg2, Agps, Alms1, Amn, Ankrd33, Ankrd49, Anxa4, Apoa4, Apobec4, Arhgap23, Arhgap4, Arl6ip6, Asb6, Aspg, Atox1, Atp4b,
B3gnt8, Bace2, Bbs7, Bcam, Bckdk, Bcl7b, Bdkrb2, Bfar, Bmp6, C10ORF128, C10ORF2, C11ORF73, C15ORF43, C16ORF72, C18ORF21, C20ORF195, C2ORF82, C4ORF51, C5ORF45, C5ORF47, C9ORF173, Caskin2, Catsper2, Cavin1, Ccdc68,
Ccdc83, Ccl19, Ccr5, Ccr6, Cd151, Cd22, Cd79b, Cdcp2, Cdkl4, Cdx2, Cfap52, Chrm2, Chrna10, Cisd2, Cmtm4, Col4a3, Cox11, Cpne1, Cpvl, Cspg4, Gip, Cyp2u1, CYP4F2, Dbp, Dck,
Dcn, Dennd2c, Dhrs7, Dlx2, Dmrt3, Dnajb8, Dock8, Dok4, Drc3, Dusp22, Dusp28, Ehmt2, Eif4b, Eif4enif1, Elmod2, Elovl2, Erbb3, Erbin, Ess2, Evi2a, Fam169a, Fam171a2, Fance, Fbxo5, Fbxw10,
Fbxw8, Fez2, Fgf21, Fstl1, Ghrh, Ghrl, Glb1l, Gli2, Gls, Gnat1, Gne, Golga4, Golt1a, Gpr108, Gpr157, Gpr183, Gpr22, Gpsm1, Gpx7, Gsc, Gys1, Hal, Hapln1, Hars1, Herc6,
Hibch, Hmx1, Hoxc10, Hoxc6, Hsd17b7, Htra3, Ier3, Il12rb1, Il15ra, Il18bp, Il1rl1, Il21r, Il7, Insrr, Ipo8, Irf6, Isg15, Itgax, Kcne4, Khk, KIAA0430, Klhl21, Klhl24, Klrg2, Kmt5c,
Kpna7, Krt13, Krt28, Ldlrap1, Lgals1, Lias, Lrp2, Lrp5, Lrrc30, Lrriq3, Lrsam1, Lsm1, Lsm3, MAGEA11, Mall, Mat1a, Mbnl1, Mettl14, Mfsd8, Cblif, Mos, Mogs, Mrc1, Mrpl12, Mrps22,
Ms4a13, MS4A6A, Mtif3, Mybl2, Myh13, Myo1a, Myo1g, Nbeal2, Neurog3, Nfe2l2, Nod1, Nuak1, Nudt21, Nup160, Nup43, Nutf2, Oas1b, Or13g1, Or4c3, Ostf1, P2rx3, P2ry2, Pam16, Paqr3, Pcbp3,
Pcdhb2, Pdik1l, Pdilt, Pelo, Pex14, Pfdn2, Pik3cg, Pip4p2, Plaat3, Pnck, Polm, Popdc3, Ppl, Prdm4, Prss41, Prss56, Psmb9, Pter, Pycr3, Pyroxd2, Qtrt2, Rab2b, Rab32, Rarres1, Rassf9,
Rcsd1, Reep4, Rftn1, Rgs19, Rgsl1, Rin2, Rnf213, S100a5, Samd3, Sbno2, Scand1, Sdf2, Sema4a, Septin14, SERPINA3, Setbp1, SI, Sit1, Slc11a2, Slc15a5, Slc17a8, Slc24a1, Slc2a8, Slc44a3, Sowahd,
Sox5, Spata9, Spint4, St6galnac1, St6galnac4, Stambpl1, Stat1, Syk, Syt3, Tacr2, Tas1r1, Tas1r3, TAS2R1, Tasp1, Tbc1d2, Tbck, Tc2n, Tfb1m, Tfpi, Tm2d1, Tmc3, Tmem231, Tmprss5, Tnfrsf13c, Tnni1,
Top2a, Trappc2l, Trex2, Txlng, Ubtd1, Ucp1, Unc5b, Usp12, Utp6, Vac14, Vil1, Wdfy4, Wdr81, Wnt10b, Wnt8b, Zc3hav1l, Zdhhc6, Zfand5, Zfp24, Zfp511, Zfp661, ZNF420, ZNF444, ZNF446, ZNF519,
ZNF559-ZNF177

Down-regulated or lower (300):
Acad8, Acox1, Acsbg1, Adarb2, Adcy6, Adgrd1, Adnp2, Agbl1, AKR1C4, Alg3, Anapc16, Ankk1, Api5, Apip, Apob, Arfgap2, Arfgap3, Arid4a, Arih2, Arl2bp, Arl6ip5, Armc10, Atpsckmt, Banf2, Bcl7a,
Bex4, Bmp2, C12ORF57, C14ORF119, C17ORF98, C19ORF45, C1ORF174, C9ORF152, Cabyr, Camsap2, Casp7, Cbx7, Ccdc117, Ccdc138, Ccdc28a, CCL3L3, Ccn5, Cd209b, Cdc42ep2, Cdon, Cebpg, Chac2, Chst3, Clp1, Cnot10,
Cnpy4, Cntrob, Cpne5, Cpsf7, Ctns, Ctsf, Ctsg, Ctsh, Cuedc1, Cul1, Cyc1, Cyyr1, Ddx31, Ddx3x, Dipk1c, Dnm1, Dnm2, Dpep2, Dpy19l3, Dram1, Drc10, Dsg4, Dynlt5, Eapp, Eef1g,
Efcab5, Eif2b1, Eif3l, Eif5a, Entpd5, Ereg, Erg, Ergic1, Ero1a, Ext2, F8, Fah, Fam110d, Fam161a, Fam174a, Farp2, Fbxl5, Fbxo4, Fcgr2b, Fcsk, Fmnl3, Fndc8, Fshr, Fuca1, Fxr2,
Garin1b, Gdf2, Gli3, Gpr3, Gpx8, Grip1, Grm6, Gstk1, Hacl2, Hephl1, Hif3a, Hipk4, Hnrnpk, Ifnk, Ift38, Il1rapl1, Ilk, Itgam, Kbtbd2, Kctd14, Klf6, Klrg1, Kremen1, Krt40, Lama4,
Lamb1, Lancl3, Lbr, Lefty2, Lep, Lims2, LOC102723903, Lrit1, Lrrc8d, Ly6g6c, Lyg2, Magee2, Man1a2, Mast3, Mcfd2, Mcrip1, Mdm4, Mettl8, Mfrp, Micos10, Mis12, Morc4, Mpv17l2, Myod1, Naa35,
Ncoa3, Ndel1, Nectin2, Nell2, Ngrn, Nipal2, Nlrp3, Nme7, Notch4, Nr2c2, Nr2f2, Nr3c2, Tec, Nrarp, Nudt6, Or10j5, Or10w1, Or51i2, Or56a3, Or9a2, Otc, Ovgp1, Oxnad1, Pabpc4l, Patz1,
Pdcd1, Pdp2, Pdx1, Pgpep1l, Pigc, Plagl1, Pnliprp2, Pnma2, Pnma5, Polr3f, Ppp1r11, Pprc1, Prrc1, Prss33, Prss57, Psmg3, Ptges2, Ranbp1, Rarg, Rbbp7, Rd3, Rdh10, Rdh5, Rfwd3, Rhobtb2,
Rictor, Ring1, Ripk3, Rln1, Rnase12, Rnf215, Rnh1, Rpgr, Rpl31, Rpp40, Rras, Rsbn1, Rtl6, Rufy4, Samd11, Samd5, Sar1a, Scin, Scn7a, Sema3g, Sema4c, Senp2, Setdb1, Sap130, Sh3kbp1,
Shc2, Sidt2, Skap2, Slc15a3, Slc16a5, Gda, Slc30a1, Slc35f1, Slc39a1, Slc46a2, Slc66a1, Slc6a20b, Slco2a1, SLCO6A1, Smox, Snx30, Spata2, Srfbp1, Srpx2, Sspn, St6gal1, Stk38, Stx5a, Styxl2, Sult1c2,
Syne2, Syngr2, Tab2, Tafa2, Tapbpl, Tbc1d13, Tbc1d20, Tcerg1, Tdp1, Tef, Tfap2c, Tfap2d, Tfcp2l1, Thsd1, Tigd2, Tmem164, Tmem212, Tpsg1, Traf3ip2, Trappc9, Trpc3, Trpv1, Tsku, Tspyl1, Tssc4,
Uap1l1, Ucn3, Ugt2a2, Ugt2b5, Unc5d, Unc93a, Vldlr, Vrk1, Vwde, Wdr17, Wiz, Xrcc2, Xylt2, Ythdf3, Zbtb42, Zbtb8b, Zfp207, Zfp664, Zfp667, Zfpl1, ZNF267, ZNF471, ZNF648, ZNF717, Zpld1
